GO term: glycine-tRNA ligase activity
Species: Aspergillus nidulans FGSC A4
Database: Gene Ontology annotations
Description: Catalysis of the reaction: ATP + glycine + tRNA(Gly) = AMP + diphosphate + glycyl-tRNA(Gly).
Identifier: GO:0004820
Synonyms: glycyl-tRNA synthetase activity
Parent terms: is a aminoacyl-tRNA ligase activity
Aspect: molecular function
Evidence codes: IBA biological aspect of ancestor; IEA electronic annotation

Genes annotated directly (1):
- ANIA_11125 (glycine--tRNA ligase): enables, IBA; IEA
